# chemical compound accumulation: decreased (manganese cation)

Organism: Saccharomyces cerevisiae S288C
Source: Saccharomyces Genome Database phenotype annotations

Genes whose perturbation gives this phenotype (47):
- TVP18 (Tvp18p): null, systematic mutation set PMID:23151179
- SNF1 (AMP-activated serine/threonine-protein kinase catalytic subunit SNF1): null, systematic mutation set PMID:23151179
- MSS2 (Mss2p): null, systematic mutation set PMID:23151179
- IMG1 (mitochondrial 54S ribosomal protein bL19m IMG1): null, systematic mutation set PMID:23151179
- MTF1 (RNA polymerase specificity factor): null, systematic mutation set PMID:23151179
- RRG7 (Rrg7p): null, systematic mutation set PMID:23151179
- MRX14 (mitochondrial 54S ribosomal protein bL34m MRX14): null, systematic mutation set PMID:23151179
- MSE1 (glutamate--tRNA ligase MSE1): null, systematic mutation set PMID:23151179
- MDJ1 (Mdj1p): null, systematic mutation set PMID:23151179
- YDR455C: null, systematic mutation set PMID:23151179
- YHR050W-A (uncharacterized protein): null, systematic mutation set PMID:23151179
- SMF1 (divalent metal ion transporter SMF1): null, systematic mutation set PMID:23151179
- CIN8 (kinesin motor protein CIN8): null, systematic mutation set PMID:23151179
- SLM5 (asparagine--tRNA ligase SLM5): null, systematic mutation set PMID:23151179
- MRPL8 (mitochondrial 54S ribosomal protein bL17m MRPL8): null, systematic mutation set PMID:23151179
- RSM18 (mitochondrial 37S ribosomal protein bS18m RSM18): null, systematic mutation set PMID:23151179
- MIT1 (Mit1p): null, systematic mutation set PMID:23151179
- GEP3 (Gep3p): null, systematic mutation set PMID:23151179
- YDR114C (uncharacterized protein): null, systematic mutation set PMID:23151179
- BRP1 (Brp1p): null, systematic mutation set PMID:23151179
- MEF2 (mitochondrial elongation factor MEF2): null, systematic mutation set PMID:23151179
- NHX1 (bifunctional K:H/Na:H antiporter NHX1): null, systematic mutation set PMID:23151179
- RIP1 (ubiquinol--cytochrome-c reductase catalytic subunit RIP1): null, systematic mutation set PMID:23151179
- GEM1 (ERMES complex Ca(2+)-binding regulatory GTPase GEM1): null, systematic mutation set PMID:23151179
- SMF2 (divalent metal ion transporter SMF2): null, systematic mutation set PMID:23151179
- RML2 (mitochondrial 54S ribosomal protein uL2m RML2): null, systematic mutation set PMID:23151179
- YPR099C (uncharacterized protein): null, systematic mutation set PMID:23151179
- ADE2 (phosphoribosylaminoimidazole carboxylase ADE2): null, systematic mutation set PMID:23151179
- GET2 (GET complex subunit GET2): null, systematic mutation set PMID:23151179
- RIM1 (Rim1p): null, systematic mutation set PMID:23151179
- MRM1 (Mrm1p): null, systematic mutation set PMID:23151179
- MRP17 (mitochondrial 37S ribosomal protein bS6m MRP17): null, systematic mutation set PMID:23151179
- PCP1 (rhomboid protease PCP1): null, systematic mutation set PMID:23151179
- BUD25 (Bud25p): null, systematic mutation set PMID:23151179
- YGL007C-A (uncharacterized protein): null, systematic mutation set PMID:23151179
- VMA3 (H(+)-transporting V0 sector ATPase subunit c): null, systematic mutation set PMID:23151179
- YMR084W (putative glutamine--fructose-6-phosphate transaminase): null, systematic mutation set PMID:23151179
- MET13 (methylenetetrahydrofolate reductase (NAD(P)H) MET13): null, systematic mutation set PMID:23151179
- MTG2 (putative GTPase MTG2): null, systematic mutation set PMID:23151179
- ADK1 (adenylate kinase ADK1): null, systematic mutation set PMID:23151179
- PKH2 (serine/threonine protein kinase PKH2): null, systematic mutation set PMID:23151179
- COA3 (Coa3p): null, systematic mutation set PMID:23151179
- YKL169C: null, systematic mutation set PMID:23151179
- VMA16 (H(+)-transporting V0 sector ATPase subunit c''): null, systematic mutation set PMID:23151179
- VMA13 (H(+)-transporting V1 sector ATPase subunit H): null, systematic mutation set PMID:23151179
- YHR175W-A (uncharacterized protein): null, systematic mutation set PMID:23151179
- KCS1 (inositol polyphosphate kinase KCS1): null, systematic mutation set PMID:23151179

Parent terms: is a chemical compound accumulation: decreased
